# GOBP_ER_TO_GOLGI_CERAMIDE_TRANSPORT

Organism: Homo sapiens
Source: MSigDB 2026.2.Hs, GO biological process

ER to Golgi ceramide transport

Members (5):
- CERT1 (ceramide transporter 1)
- PLEKHA8 (pleckstrin homology domain containing A8)
- PLEKHA8P1 (pleckstrin homology domain containing A8 pseudogene 1)
- SGPP1 (sphingosine-1-phosphate phosphatase 1)
- VAPA (VAMP associated protein A)

Exact source: GO:0035621
